VPS51 (Homo sapiens): relations recorded in curated interaction databases

VPS51 interacts with AIFM1 (IntAct/DIP/BioGRID) [PMID 25799061, 33961781]; AQP3 (BioGRID) [PMID 33961781]; AR (BioGRID) [PMID 32814769]; ARF6 (BioGRID) [PMID 34079125]; ATG16L1 (BioGRID) [PMID 37689310]; ATG9A (BioGRID) [PMID 34369648]; B3GAT1 (BioGRID) [PMID 34079125]; BET1 (IntAct/BioGRID) [PMID 29568061]; BMAL1 (IntAct/BioGRID) [PMID 27173435]; BORCS6 (BioGRID) [PMID 33961781, 34079125]; BSG (IntAct/BioGRID) [PMID 26186194, 28514442, 33961781]; C19orf25 (BioGRID) [PMID 33961781]; C9orf78 (BioGRID) [PMID 35241646]; CAVIN1 (IntAct/BioGRID) [PMID 27173435]; CCDC93 (IntAct/BioGRID) [PMID 27173435]; CCHCR1 (IntAct/BioGRID) [PMID 27173435]; CD79B (IntAct/BioGRID) [PMID 28514442, 33961781]; CDC42 (BioGRID) [PMID 31871319]; CDC5L (IntAct/BioGRID) [PMID 20467437]; CDK12 (BioGRID) [PMID 22939629]; CDKN1A (BioGRID) [PMID 21988832]; CFAP184 (BioGRID) [PMID 33961781]; CLEC16A (BioGRID) [PMID 36538041]; CLOCK (IntAct/BioGRID) [PMID 27173435]; COG8 (BioGRID) [PMID 20685960].
VPS51 interacts with DENND6A (BioGRID) [PMID 34079125]; DHH (BioGRID) [PMID 33961781]; DISC1 (IntAct) [PMID 31413325]; DTNBP1 (IntAct/BioGRID) [PMID 26186194, 28514442, 33961781]; DUSP16 (BioGRID) [PMID 33961781]; DZIP3 (IntAct/BioGRID) [PMID 27173435]; EBAG9 (BioGRID) [PMID 34079125]; EDEM1 (BioGRID) [PMID 32423001]; EFNA4 (BioGRID) [PMID 33961781]; EIPR1 (IntAct/BioGRID) [PMID 26186194, 27440922, 28514442, 33961781]; ETS2 (IntAct/BioGRID) [PMID 26496610]; EXOC1 (IntAct/BioGRID) [PMID 28514442, 33961781]; EXOC4 (IntAct/BioGRID) [PMID 27173435]; FAM174A (BioGRID) [PMID 33961781]; FLT3 (IntAct/BioGRID) [PMID 35384245]; FXR1 (IntAct/BioGRID) [PMID 21653829]; GINS2 (BioGRID) [PMID 33961781]; GIT2 (IntAct/BioGRID) [PMID 27173435]; GJA1 (BioGRID) [PMID 34079125]; GOLGA5 (IntAct/BioGRID) [PMID 27173435]; GPR182 (BioGRID) [PMID 33961781]; GRIPAP1 (IntAct/BioGRID) [PMID 27173435]; GSK3B (IntAct/BioGRID) [PMID 21900206]; HAUS6 (IntAct/BioGRID) [PMID 27173435]; HLA-B (BioGRID) [PMID 33961781].
VPS51 interacts with HMG20A (IntAct/BioGRID) [PMID 27173435]; HNF4A (BIND) [PMID 14988562]; HOOK2 (IntAct) [PMID 34882091]; HRAS (BioGRID) [PMID 30639242]; KIFC3 (IntAct/DIP) [PMID 25799061]; KRAS (BioGRID) [PMID 34079125]; KRT27 (BioGRID) [PMID 33961781]; KXD1 (BioGRID) [PMID 33961781]; LAMP1 (IntAct/BioGRID) [PMID 29568061]; LAMP2 (BioGRID) [PMID 34079125]; LAMP3 (BioGRID) [PMID 34079125]; LAMTOR1 (BioGRID) [PMID 34079125]; LMBR1L (BioGRID) [PMID 31073040]; LMNB1 (IntAct/DIP) [PMID 25799061]; LRRC25 (BioGRID) [PMID 33961781]; LURAP1 (BioGRID) [PMID 33961781]; MAK (IntAct/BioGRID) [PMID 32707033]; MFSD4A (BioGRID) [PMID 33961781]; MGARP (BioGRID) [PMID 33961781]; MLH1 (IntAct) [PMID 20706999]; NCKAP5L (IntAct/BioGRID) [PMID 27173435]; NPTN (BioGRID) [PMID 33961781]; NRAS (BioGRID) [PMID 30639242]; NTRK1 (BioGRID) [PMID 25921289]; NUDT3 (IntAct/BioGRID) [PMID 21900206].
VPS51 interacts with NUP62 (BioGRID) [PMID 33961781]; ODAD1 (BioGRID) [PMID 33961781]; OIP5 (IntAct/BioGRID) [PMID 27173435]; OPALIN (BioGRID) [PMID 33961781]; PHF21A (IntAct/BioGRID) [PMID 27173435]; PHLDB3 (IntAct/BioGRID) [PMID 27173435]; PKN3 (IntAct/BioGRID) [PMID 27173435]; PLEKHA4 (BioGRID) [PMID 31091453]; PRKN (BioGRID) [PMID 35509820]; PSMD9 (IntAct/BioGRID) [PMID 27173435]; RAB11A (BioGRID) [PMID 34079125, 37232246]; RAB25 (BioGRID) [PMID 37232246]; RAB35 (BioGRID) [PMID 34079125]; RAB4A (BioGRID) [PMID 34079125, 37232246]; RAB5A (BioGRID) [PMID 34079125]; RAB9A (BioGRID) [PMID 34079125]; RABGAP1L (IntAct/BioGRID) [PMID 27173435]; RAC1 (BioGRID) [PMID 31871319]; RAC3 (BioGRID) [PMID 31871319]; RCOR1 (IntAct/BioGRID) [PMID 27173435]; RHOA (BioGRID) [PMID 31871319]; RHOB (BioGRID) [PMID 34079125]; RHOF (BioGRID) [PMID 31871319]; RHOG (BioGRID) [PMID 31871319]; RHOH (BioGRID) [PMID 31871319].
VPS51 interacts with RHOJ (BioGRID) [PMID 31871319]; RHOQ (BioGRID) [PMID 31871319]; RPRD1A (IntAct/BioGRID) [PMID 27173435]; SCLT1 (IntAct/BioGRID) [PMID 26638075]; SNAP29 (IntAct/DIP/BioGRID) [PMID 25799061, 26186194, 28514442, 33961781]; STX10 (IntAct/DIP) [PMID 23932592]; STX12 (DIP) [PMID 25799061]; STX16 (DIP) [PMID 25799061]; STX6 (IntAct/DIP/BioGRID) [PMID 20685960, 23932592, 25799061, 34079125]; STX7 (BioGRID) [PMID 34079125]; TFPT (IntAct/BioGRID) [PMID 27173435]; TFRC (IntAct/DIP/BioGRID) [PMID 25799061, 34709727]; TGOLN2 (IntAct/BioGRID) [PMID 29568061]; TLK2 (BioGRID) [PMID 36736316]; TMEM17 (IntAct/BioGRID) [PMID 26638075]; TMT1A (BioGRID) [PMID 34079125]; TNFSF8 (BioGRID) [PMID 33961781]; TRIM66 (BioGRID) [PMID 31753913]; TRIM67 (BioGRID) [PMID 36215168]; TUFT1 (IntAct/BioGRID) [PMID 27173435]; UGGT1 (IntAct/BioGRID) [PMID 30021884]; VAMP3 (DIP) [PMID 25799061]; VAMP4 (IntAct/DIP) [PMID 23932592, 25799061]; VIPR1 (BioGRID) [PMID 33961781]; VPS33A (BioGRID) [PMID 29778605].
VPS51 interacts with VPS33B (BioGRID) [PMID 29778605]; VPS50 (IntAct/DIP/BioGRID) [PMID 25799061, 26186194, 26344197, 26496610, 27173435, 27440922 and 3 more]; VPS52 (IntAct/DIP/BioGRID) [PMID 20685960, 23932592, 25799061, 27440922]; VPS53 (IntAct/DIP/BioGRID) [PMID 20685960, 25799061, 26344197, 27173435, 27440922, 35831314]; VPS54 (IntAct/DIP/BioGRID) [PMID 20685960, 25799061, 27440922]; VTI1A (IntAct/DIP) [PMID 23932592, 25799061]; YEATS4 (IntAct/BioGRID) [PMID 27173435]; YTHDC1 (BioGRID) [PMID 21988832]; ZFPL1 (BioGRID) [PMID 34079125]; ZRANB1 (BioGRID) [PMID 35944360]; ZUP1 (BioGRID) [PMID 29576527].
VPS51 is in a complex with VPS50 (IntAct/CORUM) [PMID 14681455, 25799061]; VPS52 (IntAct/CORUM) [PMID 14681455, 20685960, 25799061]; VPS53 (IntAct/CORUM) [PMID 14681455, 20685960, 25799061]; VPS54 (IntAct/CORUM) [PMID 14681455, 20685960, 25799061].